Organism: Homo sapiens
Source: Rat Genome Database disease ontology annotations
Evidence codes: EXP inferred from experiment; IAGP association of genotype and phenotype

Genes annotated directly (2):
- SDHA (succinate dehydrogenase complex flavoprotein subunit A): IAGP from ClinVar PMID:25741868
- RET (ret proto-oncogene): EXP from CTD PMID:12864791; IAGP from ClinVar; IAGP from OMIM; 93 more

Further genes annotated to more specific terms (3):
ESR2, NTRK1, PRLR

Disease: multiple endocrine neoplasia type 2A
A multiple endocrine neoplasia characterized by medullary carcinoma of the thyroid, pheochromocytoma, hyperparathyroidism, and occasionally cutaneous lichen amyloidosis.
Identifier: DOID:0050430
Synonyms: FMTC AND UNCLASSIFIED; MEA 2A; MEA IIa; MEN 2a; MEN2a; MEN 2A syndrome
Parent terms: is a autosomal dominant disease; is a multiple endocrine neoplasia
Child terms with annotated genes: familial medullary thyroid carcinoma (4)
